Organism: Arabidopsis thaliana
Source: Gene Ontology annotations
Aspect: biological process
Evidence codes: IDA direct assay; IEA electronic annotation; IMP mutant phenotype

Genes annotated directly (3):
- GFAT (putative glucosamine-fructose-6-phosphate aminotransferase): involved in, IMP PMID:30775776
- GlcNAc1pUT1 (N-acetylglucosamine-1-phosphate uridylyltransferase 1): acts upstream of or within, IDA PMID:20557289 | involved in, IEA
- GlcNAc1pUT2 (N-acetylglucosamine-1-phosphate uridylyltransferase 2): acts upstream of or within, IDA PMID:20557289 | involved in, IEA

Further genes annotated to more specific terms (5):
AT5G46420, DRT101, GNA1, UGP3, USP

GO term: UDP-N-acetylglucosamine metabolic process
The chemical reactions and pathways involving UDP-N-acetylglucosamine, a substance composed of N-acetylglucosamine, a common structural unit of oligosaccharides, in glycosidic linkage with uridine diphosphate.
Identifier: GO:0006047
Synonyms: UDP-N-acetylglucosamine metabolism
Parent terms: is a amino sugar metabolic process; is a nucleotide-sugar metabolic process
Child terms with annotated genes: UDP-N-acetylglucosamine biosynthetic process (8)
